Organism: Caenorhabditis elegans
Source: TFLink, small- and large-scale evidence

Targets (1):
rpl-3

Transcription factor: nhr-111 (Nuclear hormone receptor family member nhr-111)
